negative regulation of receptor localization to synapse
Rattus norvegicus, Gene Ontology annotations

Any process that stops, prevents or reduces the frequency, rate or extent of receptor localization to synapse.

Identifier: GO:1902684
Synonyms: down regulation of receptor localisation to synapse; down regulation of receptor localization to synapse; down-regulation of receptor localisation to synapse; down-regulation of receptor localization to synapse; downregulation of receptor localisation to synapse; downregulation of receptor localization to synapse
Parent terms: is a negative regulation of biological process; is a regulation of receptor localization to synapse
Regulates: negatively regulates receptor localization to synapse
Aspect: biological process
Evidence codes: IMP mutant phenotype

Genes annotated directly (1):
- Cnih2 (cornichon family AMPA receptor auxiliary protein 2): involved in, IMP (occurs in AVA) PMID:24094107
